GO term: meiotic DNA double-strand break formation involved in reciprocal meiotic recombination
Species: Rattus norvegicus
Database: Gene Ontology annotations
Description: The cell cycle process in which double-strand breaks are generated at defined hotspots throughout the genome during meiosis I resulting in meiotic recombination. Meiotic recombination is the cell cycle process in which double strand breaks are formed and repaired through a double Holliday junction intermediate.
Identifier: GO:0010780
Parent terms: is a meiotic DNA double-strand break formation; part of reciprocal meiotic recombination
Aspect: biological process
Evidence codes: ISO sequence orthology

Genes annotated directly (1):
- Ankrd31 (ankyrin repeat domain 31): involved in, ISO
